Organism: Caenorhabditis elegans
Source: Gene Ontology annotations
Aspect: biological process
Evidence codes: IBA biological aspect of ancestor; IEA electronic annotation; IMP mutant phenotype; NAS non-traceable author statement

Genes annotated directly (18):
- apc-1 (Anaphase-promoting complex subunit 1): involved in, NAS PMID:21775471; IBA
- apc-10 (Anaphase-promoting complex subunit 10): involved in, NAS PMID:21775471; IEA; IBA
- apc-11 (Anaphase-promoting complex subunit 11): involved in, IMP PMID:15215209; NAS PMID:21775471; IEA
- apc-2 (Anaphase-promoting complex subunit 2): involved in, NAS PMID:21775471
- cdc-26 (Anaphase-promoting complex subunit CDC26): involved in, NAS PMID:21775471
- cul-2 (Cullin-2): involved in, IMP PMID:15215209
- emb-1 (Anaphase-promoting complex subunit emb-1): involved in, NAS PMID:21775471
- emb-27 (Cell division cycle protein 16 homolog): involved in, NAS PMID:21775471; IBA
- emb-30 (Abnormal embryogenesis protein 30): involved in, NAS PMID:21775471; IEA; IBA
- fzr-1 (Fizzy-related protein homolog): involved in, IBA
- fzy-1 (WD repeat-containing protein fzy-1): involved in, IBA
- gfi-3 (Protein gfi-3): involved in, NAS PMID:21775471; IBA
- mat-1 (Cell division cycle protein 27 homolog): involved in, NAS PMID:21775471; IBA
- mat-3 (Cell division cycle protein 23 homolog): involved in, NAS PMID:21775471; IBA
- sam-4 (BLOC-1-related complex subunit 5): involved in, NAS PMID:21775471
- such-1 (Suppressor of spindle checkpoint defect 1): involved in, NAS PMID:21775471; IBA
- Y48G1C.12 (Anaphase-promoting complex subunit 10): involved in, IEA; IBA
- zyg-11 (Early embryogenesis protein zyg-11): involved in, IMP PMID:15215209

Complexes and other annotated entities (1):
- Anaphase-promoting complex: involved in, NAS PMID:21775471

GO term: anaphase-promoting complex-dependent catabolic process
The chemical reactions and pathways resulting in the breakdown of a protein or peptide by hydrolysis of its peptide bonds, initiated by the covalent attachment of ubiquitin, with ubiquitin-protein ligation catalyzed by the anaphase-promoting complex, and mediated by the proteasome.
Identifier: GO:0031145
Synonyms: anaphase-promoting complex-dependent proteasomal ubiquitin-dependent protein breakdown; anaphase-promoting complex-dependent proteasomal ubiquitin-dependent protein catabolic process; anaphase-promoting complex-dependent proteasomal ubiquitin-dependent protein catabolism; anaphase-promoting complex-dependent proteasomal ubiquitin-dependent protein degradation; APC-dependent proteasomal ubiquitin-dependent protein catabolic process; APC-dependent proteasomal ubiquitin-dependent protein catabolism
Parent terms: is a proteasome-mediated ubiquitin-dependent protein catabolic process
